Organism: Homo sapiens
Source: Harmonizome dataset GeneSigDB Published Gene Signatures
Set type: PubMedID
Association: gene-PubMedID associations by PubMedID of publication reporting gene signature
Measurement: association by data aggregation

Genes (481):
ABCA1, ABCA5, ABCB1, ABCG2, ABLIM3, ACAP1, ACER1, ACER2, ACOD1, ACSL1, ACTN1, ADAMTS5, ADAMTS7, ADGRL4, AFAP1L1, AGAP1, AK3, ALDH2, ALDH3B2, AMHR2, ANK3, ANKRD12, ANKRD33B, ANKRD44, ANKRD50,
ANKS1B, APOBEC1, AQP9, ARHGAP9, ARHGEF28, ARPC4, ASB4, ASIC2, ASPH, ATP10D, ATP1A2, AVPR1A, BDH1, BHLHE40, BMX, BRD8, BRDT, BRWD3, BTLA, BTNL9, BUB3, C10orf88, C17orf58, C1QTNF9, C1R,
C22orf23, C2orf68, C5AR1, CA12, CA13, CA7, CACNA1G, CACNB1, CADM1, CADM3, CALCRL, CALHM5, CALML3, CAMK2N1, CAPG, CASP12, CASP4, CCDC149, CCDC3, CCL19, CCR2, CD24, CD300LF, CD38, CDH13,
CDH26, CDH4, CDH6, CDK19, CEACAM1, CELF2, CERS4, CFAP299, CHMP4C, CHODL, CIART, CLCN2, CLMB, CLSTN1, CMPK2, CNTN4, COCH, COL13A1, CP, CPB1, CPN2, CPSF6, CPXM2, CRB3, CRCT1,
CRYM, CST6, CTSS, CXADR, CXCL2, CXCL3, CXCR4, CXorf65, CXXC4, CYP7B1, CYRIA, DCLK3, DENND3, DENND4A, DEPP1, DGKE, DHCR24, DHRS3, DLX1, DLX3, DMD, DNASE2, DOCK4, DOCK6, DOCK8,
DOCK9, DPY19L3, DPYSL5, DST, DUSP4, ECSCR, EFNB2, EFR3B, EGFLAM, ELOVL7, EML2, ENDOD1, ENDOU, EPAS1, EPB41L4B, EPHA1, EPHA3, EPS8, ERBB3, ESM1, ESR1, ETL4, F2R, FAH, FAM124B,
FAM13C, FAM234B, FAM241B, FBLN2, FERMT3, FLI1, FLT1, FMNL3, FNDC5, FRAS1, FRMD4B, FRY, FRYL, FZD1, FZD3, GABBR1, GALNT12, GALNT15, GALNT6, GALNT9, GAREM1, GAS2, GATAD2A, GBP6, GCNT1,
GCNT2, GDA, GDPD1, GIMAP4, GLI1, GLTP, GM2A, GMCL1, GMFG, GNG8, GPAT3, GPIHBP1, GPR183, GPR68, GPSM1, GRAMD4, GRB7, GREM2, GRHL2, GRK3, GSDMA, GSPT2, GTPBP1, GUF1, GVINP1,
GZMB, H6PD, HABP4, HAMP, HAPLN1, HAPLN3, HDAC9, HES5, HEYL, HNRNPD, HNRNPM, HOXA9, HOXD11, HS3ST1, HS6ST2, HSPG2, IBSP, ICAM2, IGFBP2, IGFBP5, IGFBP6, IGFBP7, IL13RA1, IL1RN, IL31RA,
IL4, INSC, INTS2, IRAG1, ISL1, ISLR, ITGA8, ITGA9, ITGB7, ITPR1, ITSN2, JAM2, KANK4, KDR, KIF13A, KIF21B, KIF5C, KLF2, KLHL29, KLRB1, KRT4, KRT6A, KRT80, KSR1, L1CAM,
LAPTM5, LDLRAD4, LMO2, LMO3, LPAR1, LRAT, LRATD1, LRFN5, LRRC15, LSAMP, LYVE1, LYZ, MAMDC2, MAOA, MAP6, MAPKAPK3, MAPKAPK5, MARCHF5, MATCAP2, MBD5, MC2R, MCHR1, MET, MGLL, MGST2,
MIAT, MIR126, MKX, MLLT3, MME, MMRN2, MOXD1, MPEG1, MPP3, MRAS, MRPL35, MTMR11, MYCT1, MYO10, NAAA, NEXN, NID1, NOTCH1, NOTCH4, NPAS3, NPY1R, NR5A2, NSUN3, NT5DC2, NXPE4,
NXPH1, OLFML2B, OPHN1, OTUD7A, PACC1, PAPPA, PARM1, PAWR, PAX3, PCDH15, PCDHB17P, PDE9A, PFN2, PHACTR1, PHYHIPL, PIK3R1, PIK3R3, PITPNM1, PLCB1, PLCG1, PLPP2, PLPP6, PLVAP, PLXNA4, PLXND1,
PODXL, POLR3G, PON2, POU3F1, PPFIBP2, PPP1R14C, PPP1R16B, PPP1R9A, PPP3CC, PPP4R4, PRRG4, PTCH2, PTK2B, PTPN6, PTPRB, PTPRG, PTPRR, RAB11FIP1, RAB6B, RAB7B, RAD23B, RALGPS1, RANGAP1, RAPGEF5, RAPGEFL1,
RARRES1, RASGRF2, RASGRP3, RASSF10, RB1, RBP7, RBPJL, RDH5, REEP1, REM2, REXO1, RFLNB, RHPN2, RIN1, RIPOR2, RND1, RNF125, RNF187, ROBO4, RPS10, RSAD1, RTN4RL1, S1PR1, SACS, SDC4,
SDR16C5, SEMA3B, SEMA3E, SEMA6A, SEMA7A, SGCD, SHE, SIRPA, SKOR1, SLC14A1, SLC22A4, SLC22A5, SLC25A27, SLC25A36, SLC30A10, SLC38A1, SLC45A2, SLC7A1, SLCO1C1, SLCO5A1, SMS, SNRPN, SOX11, SOX18, SOX7,
SPCS1, SRSF12, SRXN1, ST3GAL6, ST6GALNAC5, ST8SIA4, STEAP4, STRBP, SUSD2, SYK, SYNE1, SYNE2, SYP, TAGLN3, TBC1D10C, TC2N, TCF7L1, TEK, TENM2, TERT, TESC, TET1, TEX9, TFAP2A, TFAP2B,
TGFBI, TGFBR3, TGM3, TIAM1, TIE1, TIPE1, TM4SF1, TM7SF3, TMEFF1, TMEM109, TMEM140, TMEM191C, TMEM204, TMPRSS4, TMTC1, TNFRSF10B, TNFRSF1B, TNNT2, TP53, TP63, TPP2, TRIB2, TRIM68, TRMT9B, TSPAN13,
TSPAN7, TTYH2, TUBB2B, TUT4, TXNRD3, UBFD1, UBN2, UBP1, UCHL1, UNC5B, UPP1, USP29, UTP18, VDR, VGLL3, VPS37A, VSIR, WRNIP1, WSCD2, XPO7, XPR1, ZBTB20, ZC3H12C, ZDHHC17, ZFAND2A,
ZFP69, ZNF469, ZNF536, ZNF597, ZNF711, ZNF827

Gene list: 19605494-TableS3
Study: PMID:19605494
Link: http://genesigdb.org/genesigdb/signaturedetail.jsp?signatureId=19605494-TableS3
